# H3K27me3 Brain Anterior Caudate

Organism: Homo sapiens
Source: Enrichr library Epigenomics Roadmap HM ChIP-seq
Set type: genes marked by a histone modification in a cell type, from ChIP-seq
Resource: http://www.roadmapepigenomics.org/

Genes (1225):
ADAM33, PRSS3P2, GPR88, GRM1, STEAP3, PLSCR4, OR6X1, SHANK1, ADAMTS5, ZNF880, ADH1C, TWIST2, TNFRSF1B, COBLL1, CPZ, TBX21, LCE1B, GUCY1A2, CNGA3, KRTAP10-8, OR7A10, RGS22, KRTAP10-6, TGFB1, RFX6,
GSC2, GAL3ST4, CACNA1E, ACAN, TPO, FNDC5, FRMD3, CYP2A13, UNC5A, NPTX1, KLHL1, CEACAM3, IL11, SYN1, SHISA9, PTGS1, CYTL1, PTPRT, NTF4, RPS6KA2, GABRA3, P2RX2, GABRG2, FAM170B, TSLP,
AIF1L, SPINT1, TRPA1, MDFI, MAB21L2, SPINK1, F2RL1, PALMD, CASKIN1, BCL2L10, SNTG1, SLFN13, CNTNAP5, RTKN, BICC1, SYT7, CNTN5, GABRQ, GHSR, ADAM19, CTAGE9, LGI1, NPFFR2, VPREB1, KRTAP4-11,
GOLT1A, KRT7, CCL3, PLCD1, CHRD, SLC16A8, LGR5, RAB11FIP1, UMOD, GJB1, ESM1, SMTNL2, ILDR1, CYGB, OR5P2, SLC4A11, FGF16, COMP, TRPV6, FNDC1, NID2, CRB3, TMEM45B, CDO1, GREB1L,
BARHL2, ATP1B4, FGD1, SPHKAP, SCGB3A2, DNAH8, EDNRA, FCGBP, TREML4, IL36G, CDX2, TIMP4, BTG4, KRTAP10-1, SACK1H, SFRP5, STXBP2, KRTAP9-9, FOXE3, HEY2, KCNC2, PLEKHH2, TOP2A, IFNA8, BHMT2,
EPDR1, RENBP, NMUR1, CHRNB4, CNGB3, TP73, IFNA17, PAPLN, DLL3, BEST2, GRTP1, PLOD2, SCN4B, WNT9B, CLDN4, OR10J1, KRT74, MLC1, DAPL1, KRT77, SYPL2, PDLIM1, TCF23, COL15A1, EXTL1,
TMEM130, KLHL35, ABCB4, PSG4, DEFA5, PCDHB8, GFI1, OR10G4, ITGA1, NKX6-2, SYT3, EGF, EMX2OS, NR0B1, PIK3R5, KCNS3, LILRA2, ITPRIPL2, HAS2, SCN5A, OR7A17, CR1L, CHIT1, PF4, HS3ST1,
MAST4, PAX6, PTH2R, CYYR1, WNT3A, IFNA16, DKC1, MAL2, CD300E, BPIFB1, HAP1, TCEAL8, NMNAT2, MIR449A, PRSS1, GRIA1, SCUBE3, GCM2, ASPG, CD209, LSR, GPR139, GJA3, GNG8, MYF5,
KCNN2, GRIP1, CYP1B1, IL12RB2, RBM46, WNT3, GLRA4, CHRNA2, SIGLEC14, KRTAP4-7, CRX, FSD1, HMGCS2, DPYS, BDKRB2, GRIK1, PPM1N, LEF1, RNASE2, RTBDN, SLC24A4, MC3R, SLC14A1, PDGFB, OCRL,
ITIH5, CDH12, VEPH1, ZG16B, NOG, MIR767, TSPAN11, KRTAP9-4, FBP1, AHSG, SPATC1, ZNF729, ARHGEF26, PF4V1, OR4D1, SECTM1, MMP20, RAD51AP2, MRGPRX2, SLC15A3, TMEM213, LILRB5, TMEM176A, CCL3L1, ZMYM3,
ACOT12, RHOH, MIR449B, LILRA6, ADM2, TRMT2B, LCE1E, COL5A3, GRIK5, STBD1, OR10G9, TTLL6, IFNA1, FAT1, SAMD10, PCDHGC4, ZNRF4, KLRG2, FAM20A, R3HDML, KRTAP4-12, ATP10A, OR1A1, C2CD4C, CNTN6,
APOE, SGPP2, PTGER4, KRTAP10-12, COL9A3, SLC4A3, SLC30A3, LRRC55, MIR718, PRPS1, OR10G8, TNFRSF10A, PDZK1, SLC16A12, EPHA7, EPHA3, KRTAP9-8, CD177, CCDC60, NPR3, MMP28, LTF, PRSS21, SPACA3, IGSF21,
CHST15, EGFL7, FMN2, ST8SIA6, LMX1A, KRTAP9-6, TFAP2E, CBFA2T3, CTAGE6, DLK1, SH3GL2, FAM184B, LRRC8E, GAL, KCNJ8, OR4D10, YPEL4, TM6SF2, SCGB3A1, TLL1, KRTAP10-5, VSTM2L, DEFB123, KCNG4, CCL18,
CTAGE4, NMBR, PAPOLB, THSD7B, RAMP2, FCER2, GNG12, GRIN1, VWA3B, CDH7, LCE3E, CLCF1, SCGB1C2, ZIC5, GIPC2, SEMA6D, CNR1, PCDH20, ADORA2B, THPO, KRTAP10-2, FADS6, TG, PRKAG3, ACAP1,
NPW, TMSB4X, FOXS1, TTBK1, KRTAP10-3, LILRA4, SCNN1B, ARTN, LRRC25, RBP4, PNMT, MIR1247, ACP5, CPVL, KCNAB1, EMB, SLC26A5, PON1, SRD5A2, AQP1, STMN2, RPRML, KLK7, INSM1, RP1L1,
KIAA1755, CLVS1, CCL20, IL36A, ACTL6B, COBL, CYP3A43, MAPKAPK2, BTC, ADAM8, WIPF3, OR7C2, SH2D1B, LRRC3, KL, OR52L2P, FGFR4, CYP2A6, COL9A1, PCDH7, SLITRK3, MIA2, CLEC5A, OR10G7, SULT4A1,
TMEM233, PRSS56, OR51F2, CA5B, OCA2, SHISA3, TCF21, TIMP3, XKR7, PNMA3, RIMS4, CLDN5, NCAN, DRC11, CNN2, IL19, SHISA8, OPRM1, LILRB1, MRGPRE, NPR1, CLDN9, MYO18B, TCF7L1, TTC34,
EMX1, MOCOS, PDE1C, MS4A3, RGL3, ATP2A3, HIF3A, MYOF, IFNA10, RASSF5, MIR1-1, PIK3CD, USP26, EGR2, CRMP1, TRAPPC2, DEFB135, IL36B, TTPA, ATP6V0A4, RAD21L1, COL6A2, KRT9, LILRA1, UGT1A5,
KRTAP9-7, MIR10A, OR5AU1, TNFRSF10D, LPCAT2, TTLL10, RIT2, PSG6, PAX4, TBX20, SYDE1, SLC47A2, BASP1, CBLC, ANGPT1, GCKR, CDK15, MALL, DMRTA2, GDF10, SYBU, MYH6, LHCGR, CTNNA3, ZEB2,
NFE2, METTL21C, CERKL, CNTNAP2, SRMS, CIITA, CA10, PITPNM3, SPINK2, CTAGE1, DOCK8, MYCN, OR7C1, OPHN1, RDH8, L3MBTL1, TGFBI, LRRC38, GREM2, CEACAM6, IFNA7, DYSF, SERPINA10, FABP12, AIRE,
OXT, TGFA, CSPG4, PSG8, GABRR3, KISS1, LRRC3B, ISM2, MOS, CIDEA, ACTC1, CD300LF, IGF2-AS, RNASE3, POU3F2, MYBPC2, SOX7, HES1, PFN3, GRID2, GZMH, GPRC5C, SDR9C7, USH1C, PJA1,
SRPX2, NMU, PADI4, DEFB136, ESX1, ATP1B2, MRGPRF, COXFA4L2, FZD10, MIR205HG, CNTN4, RAB3C, BTBD17, KALRN, LMOD1, HR, GUCA2A, IFNA2, DDAH1, ARHGAP25, CALCA, RNF207, RAPGEF5, BMPER, WFDC10A,
CER1, NOD2, CNN1, COL4A2, FOXQ1, FAM174B, GLDC, SOX30, ISLR2, SYNPR, KCNMA1, PRLR, SGCZ, IL17F, GSX2, TESC, RHBG, CDHR5, SLC27A6, TMEM151B, DOK5, ADAMTS10, CLDN3, CLEC14A, RAB38,
NANOS2, NRXN1, ABCC3, GADL1, JPH1, DES, PKD2L1, CARD10, CCR5, CEACAM7, KRT26, NSUN7, GPR20, RBPJL, CCL1, OFD1, ADAMTSL5, PSTPIP2, MYH2, OR51G2, ELMOD1, ROR1, SV2B, MRGPRX3, GATA4,
SKOR1, LRP2, ADAMTS9, PIGA, CHRDL1, STON1, PRSS12, ST6GALNAC2, KCNN1, OR2W1, MTUS1, MIR105-2, RPS6KA6, SEMG1, KLF14, KRTAP10-10, KRTAP4-6, CDH10, HSPA12A, GKN1, SPRR3, IL31, IRAK1, GPR50, NPY5R,
SLC6A1, KCNK9, PTER, NEFH, DYDC1, GRHL2, ETS1, PON3, IL1RAPL2, SIGLEC5, SV2C, SULT1C2, TERT, CD44, OTOR, KHDRBS2, PTPRN, KIAA1217, LCE6A, SACK1B, COL6A1, GPRC5A, SEMA3C, HCN1, CHP2,
KCNMB1, SEMG2, SCML4, NRG3, DOC2B, ACE, DYDC2, SIX4, IFNA4, E2F8, FEZF2, TCF24, HES7, CRABP1, MATN3, CCKBR, LCE3C, TRIM63, ART5, ANO9, KCNV1, ADH1A, UGT1A4, CAMK2A, ATP2C2,
PRKG1, REEP1, NFATC2, DDIT4L, PCDH17, CD207, APOB, MIAT, STEAP4, RFTN1, MMP9, PSG9, FRMD4A, EPHB4, TM4SF5, SH3GL3, VWA5B2, COL6A5, RSPO4, MIR34C, IFNA13, SHCBP1L, GJA10, CPT1C, LIF,
ADAM30, PCSK9, GFAP, EGR4, DRD4, FAM162B, MATK, SLC6A11, NPPB, SEC14L3, CD96, EYA2, ADAMTS19, OR1A2, CDX4, GCGR, TNFRSF10C, SLC8A3, WAS, DPYSL3, ANO3, PSG1, VIPR2, BEX2, FHL3,
GFRA3, ANKK1, COL4A1, NPHS1, GPC1, KRTDAP, CYP1A1, ADAMTS7, LRRC10B, KRTAP9-2, OLFML2A, ACTA1, LCE1C, AHNAK, GPC3, NOTUM, ADH1B, EXOC3L2, CLDN7, IFNA21, IGSF10, NKAIN3, SLIT1, UBL4A, MIR653,
HS3ST2, GALNT12, CCR1, ZC3H12B, SOWAHD, PTGDR, SIX1, BAIAP3, RANBP17, NIPAL1, ARSJ, ITGA11, SIAH3, SLC1A2, LRAT, NPPC, PRSS50, FOXI3, BLNK, FRMD8, WNT9A, CHST9, PLEK2, HTR1A, GIPC3,
DACH1, MME, SLC5A8, COL5A1, GRIN2D, CNFN, TSPAN33, TRPC3, NODAL, SH3RF2, MUC2, ARHGEF6, LRRN4, MIR105-1, BSND, ALOX15, KLK1, CCR8, FBLIM1, RXRG, SLC44A5, FRMD8P1, HAS1, CDC50B, FGR,
PELO, GPR37, DCC, ANKS4B, DRD2, LRRC18, ANKRD34B, PRDM1, KCNJ9, SSTR2, PRLH, BMPR1B, TGM2, RNF223, BCAN, ITPR3, CTNND2, GZMB, DKKL1, AQP4, GRM5, FSIP2, CHRM4, LRP1B, MRGPRG,
UGT1A3, GALNTL6, GRM6, DAPK2, WNT7A, IL20, CYP3A5, ADAMTS14, KIF26B, OR1N2, OCLN, EFNB3, DMGDH, SLCO5A1, FLT4, IGF2BP3, CCL3L3, TACR3, RTN4RL2, GRHL3, TTYH1, SIM2, SLC9A3, NRCAM, EGFEM1P,
CR1, SLFN12L, MAPK4, MIR34B, CWH43, KCNB2, PLD5, HPSE, PSG3, RAG1, FREM3, TCHH, MIR379, LEP, NHLH2, ATRNL1, AIFM3, SLC6A20, KRT18, CTRB2, ARHGAP8, GJB2, PRSS2, MATN2, RNASE12,
IGF2BP1, MGAM, GRIA4, CRHR2, PRSS3, CHAT, CST11, SALL2, PTCHD3, CLEC4D, MT2A, FBXL16, KCNT2, BARHL1, PIK3AP1, PLXNA4, LCE3D, PSG7, PTGS2, PAX1, CFAP144P1, POU2F2, SOX18, WFDC10B, FOXL2,
LDOC1, CDH1, PDE5A, GRK1, TPM3, TMEM125, TMEM61, ABCA12, FOXI2, WT1-AS, F2R, GP5, DPYSL5, GJD2, LCE3B, ANXA3, SIM1, AP1M2, DCAF8L2, GUCY1B2, CSMD1, STON1-GTF2A1L, CDH22, SBSN, ACSS3,
TUBB6, PLAGL1, LRIT2, PNLIP, GPR149, OR14C36, NPBWR1, PNOC, ZBTB8B, SLC24A3, CAV2, WNT2, SP5, MT1X, PRKCG, SOX2, TNNT2, CXCR1, LOXL2, CMA1, CYP2A7, FEZF1, SLC8A2, TLX3, FGD3,
TRIM17, IFNA5, EFEMP1, RAB3B, GRM3, DCAF8L1, SLC27A2, MPP1, AQP3, SLC16A3, OR52L1, SLC25A48, ANKRD55, PLIN4, MIR670, KCNH8, AMBP, KCNIP4, IGFBP1, WFDC9, MRGPRX4, CEACAM1, MFAP2, SIGIRR, RGS7BP,
HRG, NETO1, ECHDC3, EGFL6, PABPC4L, CTAGE15, CYP2S1, LTK, RSPO2, S1PR1, DUSP4, MIR374C, KCNH7, HTRA3, RGS7, SLC17A3, FXYD5, UNC13C, LRRN2, PRDM14, IL20RA, IL17C, ADCY4, MIR190B, KCNA5,
IFNA14, CD34, PDZRN4, SCIN, SCGB1C1, IKZF3, CYP11A1, LCE3A, CCR2, SERPINA5, ENTPD3, CLEC1A, LBX1, CFAP144, PRSS55, KRTAP10-9, GABRD, MYO1H, CD24, CLEC3A, GHRH, CTAGE8, SLC47A1, LRRFIP1, FXYD7,
PIP, BEX1, EPN3, MCC, NPY2R, TSPAN13, PABPC5, ITIH3, DEFB115, ANKRD63, KCP, IL1RN, IGFN1, PALM3, ATP1A3, SERPINE1, AEBP1, CARD11, SLFN11, DNAH14, RARRES2, COL24A1, KIF7, OR8D2, WT1,
CTRB1, CYP26A1, PODN, IRS4, PCDH10, ARMCX3, SLCO2A1, LILRB2, FLNA, TNC, TUBB3, PRG2, OTOP1, CXCR3, ARHGAP40, TMEM196, MS4A2, SERPINB13, BAIAP2L1, CDKL5, TMEM26, B3GNT7, KRTAP10-11, AVPR1A, CPNE5,
ST8SIA4, MCTP1, MXRA8, PRM2, NOTO, CLDN18, ADAMTS20, LRFN5, LAYN, PKP2, MUC4, HCRTR1, SHE, OR2A5, SLAMF8, B4GALNT3, CST6, KRTAP10-4, FETUB, LRRC32, VIM, TMC2, GNG13, MYH11, PLEKHG6,
SLC22A2, IRX3, SLC26A8, SNX31, KCNF1, SPSB4, TECTB, SLIT2, CPLX3, CD3E, TF, GPR160, CAV1, KCNJ3, LILRA3, SNCA, CPXM2, LOXL4, TRIM29, PPP1R1A, TMC3, IFNA6, GABRA5, SLFN12, LY6E,
TBXA2R, MIR495, NMS, TBX2, CCL19, PGR, LHX5, TMEM132C, SCUBE2, DGKZ, CLDN1, ALDH1L1, PHLDA2, CEACAM4, OLIG1, FIGLA, C1QTNF4, TNFRSF10B, PDZK1P1, TMEM132D, PTPRN2, GALP, STAC, DOC2A, ETV4,
SEMA6A, CLEC2L, LBP, WWC1, CCDC80, UCMA, GDF7, TNK1, MYO1F, PPARG, VCAN, NUP62CL, MIR184, BIRC7, CAMK2B, NPTX2, FABP1, CDH17, ANTXRL, PACSIN1, TRPM1, GSG1L, OR51T1, GRM8, KDR,
RASEF, HRH2, GABBR2, PTPN5, ANPEP, CD5L, DEGS2, CAMK2N2, KCNA4, SMPDL3B, BMP7, CEACAM5, LALBA, CELSR1, PTGES, SLC38A3, ADAMTSL3, PRSS33, IGFBP7, CMTM8, OXTR, TNS3, PRSS36, SNAI2, IL18RAP,
MMP10, KLC3, CD72, LAMC2, IKBKE, CEACAM16, ESRRG, SLC34A2, MAPK15, KRTAP9-3, PCDHB13, MIR384, SLC15A1, HS6ST3, RPP25, SAMD5, GABRA4, ST8SIA3, SYK, LYN, GLT1D1, WIF1, CHST8, MIR411, CDH8
